Organism: Rattus norvegicus
Source: Gene Ontology annotations
Aspect: molecular function
Evidence codes: IBA biological aspect of ancestor; IDA direct assay; IEA electronic annotation; ISO sequence orthology; ISS sequence or structural similarity; TAS traceable author statement

Genes annotated directly (8):
- Igfbp4: enables, TAS PMID:11145587; TAS PMID:7679899; IEA; ISO
- Igfbp3: enables, IEA; ISO
- Igfbp5: enables, IDA PMID:1709938; IEA; ISO
- Igf2r: enables, IBA; IEA; ISO
- Igfals: enables, IDA PMID:12446576; IBA
- Igf1r: enables, TAS PMID:11572795; ISS; ISO
- Igfbp1: enables, TAS PMID:15070850; IEA; ISO
- Igfbp2: enables, IEA; ISO

Genes annotated directly: enables, IEA (4):
- Igfbpl1
- Igfbp7
- Igfbp6
- Kazald1 (Kazal-type serine peptidase inhibitor domain 1)

Further genes annotated to more specific terms (6):
Itgb3, Insr, Lrp2, Itgav, Itgb4, Itga6

GO term: insulin-like growth factor binding
Binding to an insulin-like growth factor, any member of a group of polypeptides that are structurally homologous to insulin and share many of its biological activities, but are immunologically distinct from it.
Identifier: GO:0005520
Synonyms: IGF binding
Parent terms: is a growth factor binding
Child terms with annotated genes: insulin-like growth factor I binding (13); insulin-like growth factor II binding (8)
